Set: PMC3628108-emmm0005-0531-sd6.pdf-41-DYRK1A DYRK1A
Species: Homo sapiens
Database: Enrichr library Rummagene kinases
Study: PMC3628108
Set type: gene sets mined from supplementary tables of open-access papers
Resource: https://rummagene.com/

Genes (35):
FOXRED2 FABP3 EMP3 EI24 EIF5 FDFT1 F2R FAF1 EXOC4 FOLR3 F2RL1 FOLR2 DYSF FADS1 EIF4EBP2 FLAD1 E2F7 ESCO1 GAB2 FZD5 ELF4 FOXRED1 EML2 FKBP2 GAB4
NIBAN1 FUCA2 FANCG FUT8 GART F2RL2 ETNK1 EVC FOXM1 FZD8
